Set: miRNA targets in ECM and membrane receptors
Species: Homo sapiens
Database: Harmonizome dataset WikiPathways Pathways 2024
Link: https://www.wikipathways.org/pathways/WP2911.html
Set type: pathway
Association: protein-pathway associations from curated pathways
Measurement: association by literature curation

Genes (22):
- COL1A2 (collagen type I alpha 2 chain)
- ITGA11 (integrin subunit alpha 11)
- SDC2 (syndecan 2)
- COL4A2 (collagen type IV alpha 2 chain)
- LAMC1 (laminin subunit gamma 1)
- THBS1 (thrombospondin 1)
- THBS2 (thrombospondin 2)
- ITGA1 (integrin subunit alpha 1)
- ITGB6 (integrin subunit beta 6)
- LAMA4 (laminin subunit alpha 4)
- COL6A3 (collagen type VI alpha 3 chain)
- FN1 (fibronectin 1)
- COL6A2 (collagen type VI alpha 2 chain)
- COL5A1 (collagen type V alpha 1 chain)
- COL6A1 (collagen type VI alpha 1 chain)
- COL3A1 (collagen type III alpha 1 chain)
- COL4A1 (collagen type IV alpha 1 chain)
- COL5A3 (collagen type V alpha 3 chain)
- TNXB (tenascin XB)
- ITGB5 (integrin subunit beta 5)
- COL5A2 (collagen type V alpha 2 chain)
- LAMB2 (laminin subunit beta 2)
